Organism: Caenorhabditis elegans
Source: Alliance of Genome Resources disease annotations
Evidence codes: IEA electronic annotation; ISO sequence orthology

Associated genes (1):
- hum-2 (Dilute domain-containing protein;Myosin motor domain-containing protein): implicated, ISO PMID:9325109 | implicated via orthology, IEA based on MYO4 (Sce), MYO5A (Hsa), Myo5a (Mmu)

Disease: Griscelli syndrome type 1
A Griscelli syndrome characterized by silvery gray sheen of the hair, hypopigmentation of the skin and neurological impairment without immunodeficiency that has material basis in mutations in the MYO5A gene on chromosome 15q21.2.
Identifier: DOID:0060832
Synonyms: Griscelli-Prunieras syndrome type 1; Griscelli-Pruniéras syndrome type 1; Griscelli syndrome, cutaneous and neurological type; Griscelli syndrome, cutaneous and neurologic type; Griscelli syndrome with neurological impairment; Griscelli syndrome with neurologic impairment
Parent terms: is a Griscelli syndrome
